Gene list: Renal Cell Carcinoma
Species: Homo sapiens
Database: Harmonizome dataset DisGeNET Gene-Disease Associations
Description: A carcinoma arising from the renal parenchyma. The incidence of renal cell carcinoma has increased by 35% from 1973 to 1991. There is a strong correlation between cigarette smoking and the development of renal cell carcinoma. The clinical presentation includes : hematuria, flank pain and a palpable lumbar mass. A high percentage of renal cell carcinomas are diagnosed when an ultrasound is performed for other purposes. Diagnostic procedures include: ultra sound, intravenous pyelography and computed tomography (CT). Radical nephrectomy is the standard intervention procedure. Renal cell carcinoma is generally considered to be resistant to radiation treatment and chemotherapy.. A heterogeneous group of sporadic or hereditary carcinoma derived from cells of the KIDNEYS. There are several subtypes including the clear cells, the papillary, the chromophobe, the collecting duct, the spindle cells (sarcomatoid), or mixed cell-type carcinoma. (Experimental Factor Ontology, EFO_0000681)
Link: https://www.disgenet.org/browser/0/1/0/C1337036
Set type: disease
Association: gene-disease associations curated from genetic association studies
Measurement: genetic association by data aggregation from genome-wide association and other genetic association studies

Genes (1844):
A2ML1, AADAC, AAGAB, ABCA13, ABCB1, ABCB6, ABCC1, ABCC2, ABCC3, ABCC6, ABCD1, ABCG2, ACACA, ACAT2, ACCS, ACD, ACE, ACHE, ACKR3, ACKR5, ACLY, ACOT7, ACR, ACSS1, ACSS2,
ACTA2, ACTB, ACTBL2, ACTG1, ACTG2, ACVR1, ACVR2B, ACVRL1, ACY1, ACYP2, ADA, ADAM10, ADAM17, ADAM28, ADAM8, ADAM9, ADAMTS1, ADAMTS2, ADH7, ADIPOQ, ADIPOR1, ADIPOR2, ADM, ADORA1, ADORA2A,
AGER, AGFG1, AGMAT, AGO2, AGT, AGTR1, AHNAK, AHR, AHSA1, AIM2, AIMP2, AKAP13, AKR1A1, AKR1C3, AKT1, AKT1S1, AKT2, AKT3, ALAD, ALB, ALDH1A1, ALDH3B1, ALDH9A1, ALDOA, ALDOB,
ALK, ALOX12, ALOX12B, ALOX15, ALOX5, ALPI, ALPP, AMACR, AMBP, AMOT, AMPD1, ANAPC16, ANG, ANGPT1, ANGPT2, ANGPT4, ANGPTL3, ANGPTL4, ANKHD1, ANKRD2, ANP32B, ANPEP, ANXA1, ANXA2, ANXA4,
ANXA5, ANXA6, AP1M2, AP5M1, APAF1, APC, APEH, APEX1, APH1A, APLN, APLNR, APLP2, APOBEC3B, APOE, APOL1, APRT, AQP1, AQP4, AQP6, AR, ARC, ARG1, ARG2, ARHGAP24, ARHGDIB,
ARHGEF5, ARHGEF7, ARID1A, ARL4C, ARNT, ARR3, ARRB2, ARRDC1, ARRDC3, ASB15, ASIC2, ASPSCR1, ASRGL1, ASS1, ATF2, ATF4, ATG7, ATIC, ATM, ATP1A1, ATP1B1, ATP5MC2, ATRNL1, AURKA, AURKB,
AVL9, AVP, AXIN2, AXL, B2M, B3GAT1, BAP1, BAX, BAZ1A, BBC3, BBS2, BCAR1, BCHE, BCL2, BCL2A1, BCL2L1, BCL2L11, BCL2L2, BCL2L2-PABPN1, BECN1, BGLAP, BHLHE41, BIRC2, BIRC3, BIRC5,
BIRC7, BMI1, BMP2, BMP4, BMP6, BMPR2, BMX, BNC1, BNIP3, BRAF, BRCA1, BRD4, BRK1, BRS3, BSG, BSND, BST2, BTG1, BTG3, BTLA, BUB1, BUB1B, C1QBP, C4orf46, C5AR1,
CA12, CA2, CA4, CA8, CA9, CABIN1, CACYBP, CADM1, CADM2, CALB1, CALCR, CALM1, CALM2, CALM3, CALR, CAMKMT, CAND1, CAPG, CAPN1, CAPN2, CARD10, CARD11, CASP1, CASP2, CASP3,
CASP8, CASP9, CASR, CAT, CAV1, CAV2, CAVIN2, CBFA2T2, CBL, CBLL2, CBS, CCAR1, CCDC60, CCDC8, CCK, CCL11, CCL18, CCL2, CCL22, CCL27, CCL7, CCN1, CCN2, CCN3, CCN4,
CCNB1, CCNC, CCND1, CCND2, CCND3, CCNE1, CCNG2, CCR2, CCR3, CCR4, CD14, CD151, CD19, CD1D, CD209, CD24, CD274, CD276, CD28, CD34, CD38, CD3E, CD40, CD40LG, CD44,
CD47, CD68, CD70, CD74, CD80, CD82, CDC20, CDC25B, CDC42, CDC73, CDCP1, CDH1, CDH11, CDH13, CDH15, CDH16, CDH2, CDH3, CDH5, CDH6, CDH8, CDH9, CDHR5, CDK1, CDK2,
CDK2AP2, CDK4, CDK5R1, CDK7, CDK8, CDKN1A, CDKN1B, CDKN1C, CDKN2A, CDKN2B, CDKN3, CEACAM1, CEACAM3, CEACAM5, CEACAM7, CEBPB, CEMIP, CENPH, CEP55, CETN1, CFLAR, CGB3, CHAF1A, CHAF1B, CHCHD2,
CHD5, CHEK1, CHEK2, CHI3L1, CHI3L2, CHMP1A, CHMP1B, CHPT1, CIB1, CIBAR1, CIP2A, CIRBP, CISD3, CISH, CKAP4, CKS1B, CLDN1, CLDN7, CLDN8, CLIP4, CLN3, CLTC, CLU, CMAS, CMTM5,
CNN2, CNOT7, CNOT8, CNPY2, CNR2, COL11A1, COL11A2, COL14A1, COL15A1, COL18A1, COL3A1, COL4A3, COL5A1, COL6A3, COMMD5, COMT, COP1, COPS5, COPS7B, CORO1A, CORO1C, CORO6, COX8A, CP, CPQ,
CRABP1, CRABP2, CRADD, CREB1, CRH, CRHBP, CRHR2, CRISP2, CRK, CRP, CRYAB, CRYGD, CRYZ, CSE1L, CSF1, CSF1R, CSF2, CSMD3, CSNK1E, CST3, CTHRC1, CTLA4, CTNNA1, CTNNB1, CTNND1,
CTSB, CTSD, CTSG, CTSK, CUBN, CUL1, CUL2, CUL5, CUL7, CUX1, CXADR, CXCL10, CXCL11, CXCL12, CXCL16, CXCL5, CXCL8, CXCL9, CXCR1, CXCR2, CXCR3, CXCR4, CXCR6, CXXC4, CYLD,
CYP1A1, CYP1B1, CYP24A1, CYP27B1, CYP2D6, CYP2R1, CYP3A5, DAAM2, DAB2IP, DACH1, DAG1, DAPK1, DCAF1, DCC, DCLK1, DCN, DCTN4, DCTN6, DDC, DDT, DDX31, DECR1, DEF6, DEFA1, DEFA1B,
DEFB1, DERL2, DERL3, DES, DFFA, DHDDS, DIABLO, DICER1, DIRAS1, DKC1, DKK1, DKK2, DKK3, DKK4, DLC1, DLD, DLEC1, DLK1, DLL1, DLST, DNAJB1, DNAJB8, DNER, DNHD1, DNMT1,
DNMT3A, DNMT3B, DPF3, DPP4, DRD1, DRD2, DSG2, DUSP1, DUSP9, DVL2, DYNLL1, E2F1, E2F3, EBAG9, EBP, ECE1, EDN1, EDN2, EDNRA, EDNRB, EEF1A1, EEF2, EGF, EGFL7, EGFR,
EGLN1, EGLN2, EGLN3, EGR1, EIF2AK3, EIF3C, EIF3D, EIF4B, EIF4E, EIF4EBP1, ELF5, ELK1, ELOC, EN2, ENG, ENO1, ENO2, ENPEP, ENPP2, ENPP3, ENTPD1, EOMES, EP300, EP400, EPAS1,
EPCAM, EPHA2, EPHA3, EPHB2, EPHB4, EPO, EPOR, ERAP2, ERBB2, ERBB3, ERBB4, ERCC2, ERCC4, ERCC6L, ERG, ESM1, ESR1, ESR2, ESRP1, ESRP2, ESRRA, ESRRB, ESRRG, ETFA, ETV1,
EWSR1, EZH2, EZR, F12, F2, F2R, F2RL1, F2RL2, F2RL3, F3, FAAH2, FABP7, FAF1, FAM107A, FAM111B, FAM20C, FAS, FASLG, FBLN1, FBN1, FBN2, FBXO11, FBXO22, FBXW4, FBXW7,
FCGR3A, FCGR3B, FERMT2, FGB, FGF2, FGF23, FGF5, FGFR1, FGFR2, FGFR3, FGFR4, FH, FHIT, FHL5, FKBP10, FKBP1A, FKBP4, FLCN, FLNA, FLNB, FLT1, FLT3, FLT4, FMN2, FN1,
FNDC5, FNIP1, FNIP2, FOLH1, FOS, FOXA1, FOXH1, FOXI1, FOXK2, FOXM1, FOXO1, FOXO3, FOXP3, FOXP4, FPGT, FRZB, FSCN1, FSD1, FSD1L, FSTL1, FTH1, FZD5, FZD7, FZD8, G3BP1,
G6PC1, G6PD, GAB2, GABPA, GABPB1, GAD1, GAL, GAL3ST1, GALNT2, GALNT3, GAPDH, GAS6, GATA3, GATA5, GATM, GC, GCN1, GDE1, GDF15, GEMIN4, GH1, GHR, GHRH, GHSR, GJB1,
GLI1, GLI2, GLIS3, GLS, GNA13, GNAI1, GNAO1, GNAS, GNE, GNG4, GOLPH3, GORASP1, GOT2, GPBAR1, GPC3, GPNMB, GPSM2, GPT, GPX1, GPX3, GPX4, GRAP2, GRB2, GRB7, GRK5,
GRM1, GRM4, GRM5, GRP, GRPR, GSK3A, GSK3B, GSTK1, GSTM1, GSTM2, GSTO1, GSTO2, GSTP1, GSTT1, GTF2H1, GTF2H4, GZMB, H2AX, H4C1, H4C11, H4C12, H4C13, H4C14, H4C15, H4C16,
H4C2, H4C3, H4C4, H4C5, H4C6, H4C8, H4C9, HAMP, HARS1, HAS1, HAUS8, HAVCR1, HAVCR2, HDAC1, HDAC6, HDAC9, HEPACAM, HEY1, HFE, HGF, HGFAC, HIC1, HIF1A, HIF1AN, HIF3A,
HILPDA, HIPK2, HIVEP3, HK2, HLA-A, HLA-B, HLA-C, HLA-DRB1, HLA-E, HLA-G, HMGA1, HMGA2, HMGB1, HMGCR, HMGN5, HMMR, HMOX1, HNF1A, HNF1B, HNF4A, HNRNPK, HNRNPUL1, HOXA11, HOXB1, HOXB13,
HOXB2, HOXB3, HOXB4, HOXB5, HOXB6, HOXB7, HOXB8, HOXB9, HOXC11, HP, HPGDS, HPN, HPSE, HRAS, HSD11B2, HSPA1A, HSPA1B, HSPA2, HSPA4, HSPA5, HSPA9, HSPB1, HSPB2, HSPB3, HSPB7,
HSPD1, HSPH1, HTRA2, HTRA3, IAPP, ICAM1, ID2, IDO1, IFI27, IFNA1, IFNA13, IFNA17, IFNA2, IFNAR2, IFNB1, IFNG, IGF1, IGF1R, IGF2, IGF2BP1, IGF2BP3, IGFBP2, IGFBP3, IGFBP4, IGFBP5,
IGFBP6, IGFBP7, IGFN1, IKBKB, IL10, IL10RA, IL11, IL13, IL13RA2, IL15, IL16, IL17A, IL17D, IL18, IL1A, IL1B, IL1RN, IL2, IL24, IL27, IL2RA, IL33, IL4, IL4R, IL6,
IL6R, IL7, ILK, IMP3, ING4, INHA, INHBA, INPP4B, INSR, INSRR, INTS1, IRF1, IRF8, IRF9, IRS2, ISG20, ITGA1, ITGA2B, ITGA5, ITGA7, ITGAV, ITGB1, ITGB2, ITGB8, ITK,
ITPR1, ITPR2, JADE1, JAG1, JAK2, JAM3, JUN, JUP, KANK1, KANK2, KAT6A, KAT8, KCNH4, KCNH8, KCNIP4, KCNMA1, KDM1B, KDM3A, KDM4C, KDM5A, KDM5C, KDM5D, KDM6A, KDM6B, KDR,
KEAP1, KHDRBS1, KHK, KIF1B, KIF20B, KIF22, KIFC1, KIR2DL2, KIR2DL3, KIR2DS2, KISS1, KISS1R, KIT, KITLG, KL, KLF4, KLF6, KLF8, KLHL1, KLHL35, KLK1, KLK10, KLK11, KLK2, KLK3,
KLK4, KLK7, KLLN, KLRC1, KMT2A, KMT2B, KMT2D, KPNA2, KRAS, KRIT1, KRT19, KRT20, KRT32, KRT7, KRT72, KRT8, L1CAM, L2HGDH, LAG3, LAIR1, LAMA4, LAMP2, LAMTOR2, LAPTM4B, LARP6,
LAT, LATS1, LATS2, LCN1, LCN2, LDHA, LDHB, LDHC, LDLR, LEF1, LEP, LEPR, LETM1, LGALS1, LGALS3, LGALS3BP, LHX1, LIAT1, LIFR, LIG1, LILRB1, LIMD1, LMAN2L, LMLN, LMNA,
LNPEP, LOC100507703, LOX, LOXL2, LRIG1, LRP1B, LRP2, LRPAP1, LRRC3B, LRRFIP1, LRRK2, LSAMP, LY6G6D, M6PR, MACF1, MAD1L1, MAD2L2, MAGEA2, MAGEA2B, MAGEA4, MAGEA6, MAGEA9, MAGEA9B, MAGEB2, MAGED1,
MAGED4, MAGI1, MAGT1, MAK16, MAL2, MAML1, MAN1C1, MANF, MAOB, MAP1LC3B, MAP1S, MAP2K1, MAP2K7, MAP3K5, MAP3K7, MAP3K8, MAP3K9, MAP4K1, MAPK1, MAPK12, MAPK14, MAPK3, MAPK8, MAPKAP1, MARCHF8,
MARCKSL1, MARK2, MAT2A, MAX, MB, MBD2, MBNL2, MCAM, MCF2L, MCL1, MCM2, MCM3, MCM4, MCM5, MCM6, MCPH1, MCRS1, MDH2, MDM2, MDM4, MED12, MED15, MED8, MET, METTL3,
MFAP1, MGMT, MGP, MIB1, MICA, MIF, MINDY4, MIP, MITF, MKI67, MKNK1, MLANA, MLH1, MLLT10, MLXIP, MME, MMP1, MMP11, MMP13, MMP14, MMP16, MMP2, MMP3, MMP7, MMP9,
MMUT, MOK, MPC1, MRC1, MRPL41, MS4A1, MSC, MSGN1, MSH2, MSH3, MSH6, MSMB, MST1, MST1R, MT-CO1, MT-CO2, MT-ND3, MT1A, MT1E, MT1G, MT1H, MT1M, MTA2, MTAP, MTDH,
MTG1, MTHFD2, MTHFR, MTNR1A, MTOR, MUC1, MUC13, MUC16, MUC17, MUC3A, MUC3B, MUC4, MUL1, MXD1, MXRA5, MYC, MYCL, MYCN, MYDGF, MYH9, MYL2, MYL9, MYLIP, MYO7B, NAMPT,
NANOG, NAPSA, NAT1, NAT10, NAT2, NAV3, NBN, NCAM1, NCOA6, NCR1, NCR3, NDNF, NDRG1, NDRG2, NDUFA13, NDUFS1, NEDD8, NEDD9, NEFH, NEK1, NELL1, NELL2, NES, NEU1, NEU3,
NEURL1, NF2, NFATC1, NFE2L2, NFIA, NFIC, NFKB1, NFKB2, NGFR, NHERF1, NLRP12, NLRP2, NLRP3, NME1, NME2, NNMT, NOB1, NOL3, NONO, NOP53, NOS1, NOS2, NOTCH1, NOTCH3, NOX4,
NPC2, NPM1, NPTX2, NPY, NQO1, NR0B2, NR1H2, NR1I2, NR1I3, NR2F2, NR3C1, NR3C2, NR4A1, NRAS, NRK, NRP1, NRP2, NRXN3, NSD2, NSG1, NT5C1A, NT5E, NTN1, NTRK1, NUB1,
NUCB2, NUDCD1, NUF2, NUP62, NUSAP1, NXF1, OBP2A, OCTN3, OGG1, OGT, OPN1SW, OPTN, OR4C13, OSR1, OVOL1, P2RY1, P3H4, PACC1, PAEP, PAFAH1B1, PAG1, PAK1, PANX2, PARD3, PARK7,
PARP1, PAX2, PAX8, PBRM1, PCBP2, PCDH17, PCDH8, PCLAF, PCLO, PCNA, PCSK7, PDC, PDCD1, PDCD1LG2, PDCD4, PDE10A, PDGFA, PDGFC, PDGFD, PDGFRA, PDGFRB, PDHB, PDK1, PDLIM3, PDPK1,
PDXDC1, PDZD2, PDZK1, PEA15, PEBP1, PECAM1, PELP1, PER2, PFN1, PGF, PGK1, PGR, PGRMC1, PHGDH, PIAS2, PIDD1, PIK3CA, PIK3CB, PIK3CD, PIK3CG, PIK3R1, PIK3R2, PIM1, PIN1, PINX1,
PIP, PITX1, PITX2, PIWIL1, PKM, PLA2G15, PLA2R1, PLAU, PLAUR, PLCL1, PLD2, PLG, PLIN2, PLIN3, PLK1, PLOD2, PLXNB1, PMAIP1, PML, PMS2, PNKD, PNO1, PNRC2, POGLUT3, POLDIP2,
POLR2A, POMC, PON1, POSTN, POT1, POTEM, POU2F2, POU3F2, POU5F1, PPARA, PPARG, PPARGC1A, PPAT, PPBP, PPFIA4, PPM1D, PPP1R12C, PPP1R13B, PPP1R2C, PRAME, PRCC, PRDM2, PRDX1, PRDX2, PRKAA1,
PRKAA2, PRKAB1, PRKAR1A, PRKCA, PRKCB, PRKCH, PRKCZ, PRKDC, PRKN, PRKX, PRMT1, PRNP, PROM1, PROM2, PRPF31, PRRT2, PRSS55, PRSS8, PSAT1, PSEN1, PSG2, PSIP1, PSMB6, PSMB8, PSMB9,
PSMD10, PSMD9, PSME3, PTBP1, PTCH1, PTEN, PTGER4, PTGS1, PTGS2, PTH, PTH1R, PTHLH, PTK2, PTK2B, PTPN6, PTPRC, PTPRG, PTPRT, PTPRU, PTPRZ1, PVALB, PXN, PYCARD, PYCR1, PYROXD2,
PYY, QPCT, QRSL1, RAB22A, RAB23, RAB25, RAB37, RAB5A, RAC1, RACK1, RAF1, RAG2, RALBP1, RALGAPB, RALYL, RAN, RAP1B, RAP1GAP, RAP2A, RAP2B, RAPGEF5, RARB, RARRES1, RASAL2, RASSF1,
RASSF5, RASSF6, RB1, RBCK1, RBM10, RBM14, RBM14-RBM4, RBM38, RBM45, RBMS3, RBP1, RBP2, RBP4, RBX1, RCC1, RCE1, RCVRN, REG1A, RELA, REN, RET, RETN, RGN, RGS5, RHEB,
RHO, RHOB, RHOBTB2, RICTOR, RIN1, RING1, RIOX2, RIPK1, RIT1, RIT2, RNASE3, RNASEH2A, RNF121, RNF125, RNF139, RNF19A, RNF34, RNPEP, ROBO1, ROBO3, ROCK1, ROR2, RPAIN, RPE65, RPL14,
RPL17, RPL17-C18orf32, RPP14, RPS15A, RPS6, RPS6KA6, RPS6KB1, RRM2, RSF1, RTCA, RTL10, RUNX2, RUNX3, RWDD3, RXRA, RXRG, RYR1, S100A1, S100A10, S100A11, S100A12, S100A4, S100A5, S100A8, S100A9,
S100B, S1PR1, SACK1H, SAG, SAGE1, SARDH, SARS2, SART1, SATB1, SAV1, SCAMP1, SCARB1, SCNN1B, SCO2, SCUBE1, SCUBE3, SCYL1, SDC3, SDF4, SDHA, SDHAF2, SDHB, SDHC, SDHD, SDS,
SEA, SEC14L2, SEC23B, SELE, SELENBP1, SELENOM, SELENOW, SELP, SEMG1, SENP1, SERPINA3, SERPINA5, SERPINE1, SESN2, SET, SETD2, SETDB2, SF3B1, SF3B2, SF3B6, SFMBT1, SFPQ, SFRP1, SFRP2, SFRP4,
SFRP5, SGK2, SGK3, SGSM3, SH3BP2, SH3GL2, SHANK1, SHOX2, SIRT1, SIRT2, SIRT3, SIRT6, SIX2, SKA1, SKP2, SLC12A3, SLC12A9, SLC15A1, SLC16A3, SLC16A4, SLC22A2, SLC22A3, SLC25A11, SLC25A18, SLC25A3,
SLC25A5, SLC2A1, SLC2A2, SLC2A3, SLC2A4, SLC34A2, SLC35G2, SLC39A10, SLC39A11, SLC3A2, SLC49A4, SLC4A4, SLC50A1, SLC52A2, SLC5A2, SLC5A3, SLC67A1, SLC6A3, SLC6A8, SLC7A5, SLC8A1, SLC9A1, SLCO6A1, SLFN5, SLIT2,
SLPI, SMAD2, SMAD3, SMAD4, SMAD5, SMARCA1, SMARCA4, SMARCB1, SMG1, SMN1, SMN2, SMUG1, SMURF2, SMYD2, SNAI1, SNAI2, SNCA, SOAT1, SOCS1, SOCS3, SOD2, SORD, SOX2, SOX4, SOX5,
SOX7, SOX9, SPAAR, SPAG4, SPAG9, SPARC, SPARCL1, SPATA2, SPEN, SPG7, SPHK1, SPINK1, SPINK13, SPINT1, SPINT2, SPOP, SPP1, SPRY2, SPTBN4, SPTLC1, SPZ1, SQSTM1, SRA1, SRC, SRL,
SRPK1, SRRM2, SRXN1, SSH2, SST, ST14, ST3GAL2, ST3GAL4, ST8SIA4, STAG1, STAMBPL1, STAT1, STAT3, STAT5A, STAT5B, STAT6, STC1, STEAP3, STIP1, STK11, STK3, STK39, STRN, STS, STX6,
SUB1, SULF2, SUSD2, SYCE1L, SYNE2, SYT1, SYT6, SYVN1, TAFAZZIN, TAGLN2, TAP1, TAP2, TAPBP, TBC1D8, TBC1D9, TBPL1, TBX3, TCEA1, TCEAL1, TCF21, TCF3, TCF4, TCF7L2, TCHP, TEK,
TEP1, TERF1, TERF2, TERT, TESC, TET1, TET2, TET3, TFAP2A, TFAP2B, TFCP2L1, TFDP2, TFE3, TFEB, TFRC, TGFA, TGFB1, TGFB2, TGFBI, TGFBR1, TGFBR2, TGFBR3, TGM2, THBS1, THRB,
TIAM1, TICAM2, TIE1, TIMELESS, TIMP1, TIMP2, TIMP3, TIMP4, TLR1, TLR3, TLR4, TLR7, TM7SF2, TMED7, TMED7-TICAM2, TMED9, TMEFF2, TMEM127, TMEM176B, TMEM45A, TMEM52B, TMIGD1, TMPRSS13, TMSB10, TMSB4X,
TNC, TNF, TNFRSF10A, TNFRSF10B, TNFRSF11B, TNFRSF12A, TNFRSF6B, TNFRSF9, TNFSF10, TNFSF11, TNFSF12, TNFSF12-TNFSF13, TNFSF13, TNFSF13B, TNFSF15, TNIP1, TNS3, TP53, TP53BP2, TP53I3, TP53INP1, TP63, TP73, TPBG, TPD52,
TPM1, TPM3, TPPP, TPT1, TPTEP2-CSNK1E, TRAF1, TRAF6, TRAM1, TRAP, TREM2, TRIB3, TRIM13, TRIM33, TRIM59, TRIM9, TRIP10, TRIP11, TRPC4, TRPC6, TRPM7, TRPV1, TRPV5, TSACC, TSC1, TSC2,
TSG101, TTBK2, TTR, TTYH2, TUBB3, TUFM, TUG1, TWIST1, TWIST2, TWNK, TXLNA, TXNDC5, TXNIP, TYK2, TYMP, TYMS, UBASH3B, UBE2F, UBE2QL1, UBE2T, UBE3C, UBIAD1, UCHL1, UCN, UCN3,
UCP1, UGT1A1, UHRF1, UNC5B, UNC5C, UNC5D, UQCRFS1, USO1, USP1, USP39, USP46, UVRAG, VASH1, VASP, VBP1, VCAM1, VCAN, VCL, VDR, VEGFA, VEGFB, VEGFC, VHL, VIM, VIP,
VMO1, VPS51, VTCN1, VTN, WIF1, WLS, WNK1, WNT10A, WNT11, WNT2, WNT3A, WNT7A, WT1, WTAP, WWOX, XAF1, XIAP, XPO1, XPR1, XRCC1, XRCC4, XRCC6, YAP1, YBX1, YBX3,
YIPF3, YY1, ZBTB17, ZBTB7A, ZC3H12A, ZEB1, ZEB2, ZFP42, ZFX, ZMIZ1, ZMPSTE24, ZNF419, ZNF536, ZNF609, ZNF620, ZNF765, ZNF804A, ZNRD2, ZSCAN18
